Organism: Macaca mulatta
Source: Gene Ontology annotations
Aspect: biological process
Evidence codes: IEA electronic annotation

Genes annotated directly (1):
- CIB1 (calcium and integrin binding 1): involved in, IEA

GO term: endomitotic cell cycle
A mitotic cell cycle in which chromosomes are replicated and sister chromatids separate, but spindle formation, nuclear membrane breakdown and nuclear division do not occur, resulting in an increased number of chromosomes in the cell.
Identifier: GO:0007113
Parent terms: is a mitotic cell cycle
